GO term: canonical inflammasome complex
Species: Sus scrofa
Database: Gene Ontology annotations
Description: A cytosolic protein complex that is capable of activating caspase-1.
Identifier: GO:0061702
Parent terms: is a protein-containing complex; part of cytosol
Child terms with annotated genes: IPAF inflammasome complex (1); NLRP1 inflammasome complex (3); NLRP3 inflammasome complex (3); AIM2 inflammasome complex (1); NLRP6 inflammasome complex (2)
Aspect: cellular component
Evidence codes: IBA biological aspect of ancestor; IEA electronic annotation

Genes annotated directly (3):
- DHX33 (DEAH-box helicase 33): part of, IEA
- NLRP6 (NLR family pyrin domain containing 6): part of, IBA; IEA
- NLRP9 (NLR family pyrin domain containing 9): part of, IBA; IEA

Further genes annotated to more specific terms (5):
CASP1, F1SV36, F1SV37, GSDMD, PYCARD
